# FLI1 (Fli-1 proto-oncogene, ETS transcription factor)

Organism: Homo sapiens
Source: ChEA3 tissue library, endocrine glands
Content: genes co-expressed with the factor in samples of this tissue

Co-expressed genes (300):
TMEM40, CTSW, GATA1, MPP1, RP11-442P12.2, TUBB1, AKIRIN2P1, RP11-693J15.3, RP11-137D19.1, RP5-984P4.1, RP11-474L11.3, RP11-55K22.2, OR10G9, RP11-756G12.1, AC013429.4, RP5-1189B24.1, RP11-701P16.3, CTD-2057J6.2, ZNF317P1, OR7E41P, RPS23P3, GNG5P3, RP11-575C1.1, ELOCP3, CTB-1I21.2,
GMPR, RPL7AP12, FXNP1, SLC25A5P4, ATP5PBP4, CCNG1P1, FYB1, RPL7L1P4, PPIAP24, ZNF733P, LYPLA1P1, RP1-172N19.4, RP1-161C16.1, RP3-452M16.1, ATP5PFP1, GABRA2, RP11-536C10.13, RP11-368M16.6, TXNP3, GSTM5P1, RP11-133L14.2, ELOCP18, RANP7, RP11-348M3.2, RP11-77G22.2,
CDC27P2, RPSAP42, SEPHS2P1, CNN2P7, AMD1P2, PSMB7P1, ATP5PBP2, RPL30P15, UBE2V1P9, UBE2WP1, RAP1BP2, NMD3P2, GRAP2, HMGN1P37, RPS4Y2, ACTBP1, EIF3KP3, MFSD2B, PSMA6P4, SDHCP4, RP4-560B9.4, RP5-1158E12.2, HPSE, RP11-690C23.5, CD40LG,
BIN2P2, AC093106.6, RP11-493L12.6, PHB2P1, AC092646.2, RP11-139G7.1, RP11-142C4.5, RP11-320A16.1, ARHGDIB, CDC42P2, RPL35AP15, NHP2P2, GCSAML, RP11-347C12.8, RP11-97C18.1, RP11-467M13.2, RP11-680G24.1, RP11-478H16.1, ADH5P2, RP11-632K21.3, LGALS12, RP11-319C21.1, RP11-115D7.3, AC015849.14, AC097523.3,
CTD-2345M20.2, FERMT3, H3P38, NPM1P10, RP11-463C8.5, RSL24D1P3, HMGB1P48, NCR3, BIN2, RPL6P21, MFNG, SNRPGP3, RPL7P4, BET1P1, LST1, CRYGFP, CD69, CTD-2244C20.1, DAPP1, BTK, RP11-151G12.2, PSMA6P2, RP11-451O18.1, RPL12P6, ACTP1,
RASGRP2, BRIX1P1, CLIC4P3, ACTBP12, PDLIM1P1, ITGA2B, PGAM1P12, GLYATL1P1, LYPLA1P3, TRGV6, CRYGEP, RBPMS2P1, RP11-249L21.4, VDAC1P5, RP11-747H12.5, TRAV8-5, RAP1BP3, MYL12BP3, FXYD6P1, FAM86GP, SELP, RP11-452J6.2, PTCRA, RP11-58H15.3, GSTM2P1,
RSU1, PLEK, PROK2, TSPAN32, NFE2, SRGN, BPIFB3, AC008155.1, RP4-620F22.3, RP11-208C17.4, RP11-690C23.3, AC138645.1, SLC25A3P2, TRBV8-2, AC004837.3, BIN2P1, LINC02694, RP11-707G14.8, CRYGD, RP11-589F5.4, SPDYE4, RAP1BP1, C11orf21, XCL2, INKA1,
RP5-1055C14.6, OR14L1, PSMC1P12, GP1BA, RP13-150K15.1, RP11-736I10.2, HSPA8P6, RP11-122L4.2, MPIG6B, RPSAP67, NAT8B, RP1-305B16.3, TBXAS1, TREML4, SELPLG, ASNSP4, RP11-274J15.2, PPBPP2, PPBP, RP11-561N12.1, CTD-2158P22.4, RGS18, RPL17P2, PRUNE1P1, NACAP2,
RBMXP1, TREML1, GP9, LY6G6F, CLEC1B, SLC25A1P3, AKR1C7P, PF4, RP13-258O15.1, TUBB8P10, RAP1B, TRBV7-3, GMFG, U40455.1, SLC35D3, CMTM5, RHCE, YWHAZP7, SNCA, IFITM9P, PROS2P, LEFTY1, TPST2P1, HMGB1P27, RP11-402P6.15,
AC098614.1, TNF, SLC22A16, HNRNPA1P28, RPL9P31, RP11-69H7.4, RAB33A, TRBV7-4, RP1-97D16.1, GPRIN3, DYNLT5, P2RX1, TUBAL3, EEF1DP5, SAXO6, DDX6P2, RP11-435I10.3, GAPDHP41, SPNS3, GP1BB, RP11-570G20.1, UBE2V1P1, CTD-2545M3.6, LY6G6D, DAMA-236L13.19,
HCST, HNRNPA3P13, CGB3, CD244, VPS35P1, CTSG, ATP6V0CP1, RP11-666O2.5, HIGD1AP9, RP11-956J14.2, ANKRD26P1, RSU1P1, CCNHP1, TRIM40, SLFN14, NOD2, RP5-1132H15.2, OSTCP6, NACAP7, XCL1, PF4V1, PGBDF, NAT8, RP11-578F21.9, EAF2,
TM6SF1, MRPS16P2, FAR2, RP11-584P21.4, LCP2, RP11-348H3.2, OR1R1, DPEP2, ARHGAP15, HMGB1P29, XRCC6P5, KRT18P59, RP11-486O13.5, MRPL3P1, GYS2, LA16C-3G11.7, MRPL48P1, VDAC2P1, RP11-732A19.1, TXNP4, EFHC2, ABHD17AP5, RNF125, RGS10, SPDYC
